hth (homothorax)
Drosophila melanogaster, TransmiR v3, ChIP-seq

Level 1: binding at a predicted promoter (53):
dme-bantam, dme-mir-10404, dme-mir-11, dme-mir-193, dme-mir-275, dme-mir-276a, dme-mir-279, dme-mir-282, dme-mir-2a-1, dme-mir-2a-2, dme-mir-2b-1, dme-mir-2b-2, dme-mir-305, dme-mir-306, dme-mir-307a, dme-mir-317, dme-mir-31b, dme-mir-4941, dme-mir-4942, dme-mir-4943, dme-mir-4944, dme-mir-4953, dme-mir-4957, dme-mir-4962, dme-mir-4963,
dme-mir-4967, dme-mir-4968, dme-mir-4969, dme-mir-4972, dme-mir-4975, dme-mir-4978, dme-mir-4984, dme-mir-4985, dme-mir-4987, dme-mir-7, dme-mir-79, dme-mir-8, dme-mir-92a, dme-mir-92b, dme-mir-9370, dme-mir-9371, dme-mir-9377, dme-mir-9382, dme-mir-965, dme-mir-967, dme-mir-988, dme-mir-996, dme-mir-997, dme-mir-998, dme-mir-999,
dme-mir-9a, dme-mir-9b, dme-mir-9c
